GO term: ubiquitin activating enzyme activity
Species: Sus scrofa
Database: Gene Ontology annotations
Description: Catalysis of the reaction: E1 + ubiquitin + ATP--> E1-ubiquitin + AMP + PPi, where the E1-ubiquitin linkage is a thioester bond between the C-terminal glycine of Ub and a sulfhydryl side group of an E1 cysteine residue. This is the first step in a cascade of reactions in which ubiquitin is ultimately added to a protein substrate.
Identifier: GO:0004839
Parent terms: is a ubiquitin-like modifier activating enzyme activity
Aspect: molecular function
Evidence codes: IBA biological aspect of ancestor; IEA electronic annotation

Genes annotated directly (4):
- A0A287A3T5: enables, IEA; IBA
- UBA1 (ubiquitin like modifier activating enzyme 1): enables, IEA; IBA
- UBA6 (ubiquitin like modifier activating enzyme 6): enables, IEA; IBA
- UBA7 (ubiquitin like modifier activating enzyme 7): enables, IEA
